Set: Ventral premammillary nucleus
Species: Mus musculus (genes given as human orthologs)
Database: Harmonizome dataset Allen Brain Atlas Adult Mouse Brain Tissue Gene Expression Profiles
Set type: tissue
Association: gene-tissue associations by differential expression of gene across tissues
Measurement: gene expression by in situ hybridization

High expression (1131):
RNF128, IAH1, RPS23, PDILT, BAG2, GPR35, AR, CFAP58, TMEM175, LIN28B, CD1D, LARS2, CCDC8, PRSS50, GALNS, PCDHGC4, FAM32A, LRCH1, SGCZ, RMDN2, PIK3C2G, TRRAP, PRPSAP2, GABRB1, RAB23,
POLR1D, RNF135, GNAO1, RAD51B, TCEA2, CANX, DNAAF2, HOXD10, SIGLECL1, PLK4, EGF, RCAN1, RPL12, AKR1B10, PCSK1N, KIDINS220, SHISA2, DHX34, NIPAL4, SCN7A, RER1, CAPNS1, METTL22, TUT1, MTX2,
MSRB2, LEPR, RBL1, MTF1, PCTP, TOP3A, ATP2C2, SCRG1, HDC, GASK1A, MACROH2A1, STX3, MRGPRE, CCDC138, ADCK5, SENP6, TIMP2, PCDH17, RHOF, AARSD1, SYNPO2L, F8, HOOK3, IRGQ, MAJIN,
ZNF250, RPS19, OBI1, SPATA4, KIAA1328, SGSM1, SURF4, UCK2, SPEM2, MBD6, CST7, HSPB7, PSMG2, ZHX2, MCFD2, FCER1G, JPT1, SLAMF1, NYAP1, MAIP1, MAPKAPK5, SOX11, ADGRG1, COL19A1, GPX3,
GPR174, SFXN1, CDKN2C, TAGLN2, ERG, GPR85, TEX22, CHD2, RPL37A, TM9SF4, RPL30, INTS3, MXD4, URI1, NXPH3, CD180, PNLIP, MKNK1, WDR6, ADISSP, CPA5, USP27X, IL6R, GRIN2D, MORF4L2,
GNB3, TRIM56, NPY1R, ADAMTS8, SYT5, EID2B, RABL2A, SOD1, TTC24, TIMCC, MTSS2, IPO9, GHRHR, ATF3, HADH, STARD7, SYNGR3, GNB2, WNT8A, MLC1, ATAT1, SMAD5, PFDN5, ING4, KCNE3,
SLC5A3, CERS5, AGRP, GRIN1, RTCB, SYCE1, RFX1, LANCL1, TRHDE, USF1, CCDC15, PRRC2C, CYP1A1, TMPRSS11D, DOCK7, FGF3, PAPOLA, P2RY14, GUCD1, EFNA5, PSME3, TBC1D10C, FOXJ3, RNF38, CRIP3,
PNMA3, SELPLG, SLC6A6, RECQL5, UBP1, IDO1, BSX, ACER3, GLYR1, ZDBF2, WDR77, TMEM97, ITGA10, SDC2, TOX4, LINGO4, GNAS, TRIM27, MAGEL2, CPB1, VPS72, CDH2, TIGD3, ADGRL2, DLX1,
FCRLA, ETS2, GFRA3, DUSP19, CINP, VPS52, TMEM208, TARS1, COL4A3, USP16, RP1L1, IL1RAPL1, C14orf180, EPGN, LSM14A, RNF121, KISS1, CYP4F22, DNAH1, CHST7, AFF4, ARR3, OSTC, FUBP3, LRRN4CL,
MYCBP2, RBBP9, CD200, KIF17, PEX11G, SIX3, PLCD1, ABTB1, CEP68, ASB4, AQP3, NCOA5, MYO1E, PLAAT1, CENPO, PLA2G6, SMARCA1, PAPSS1, SPACA4, TGFBR1, DONSON, PNN, PRKACB, SFPQ, PRNP,
NAGS, FBXL13, RPL5, NOP56, CD86, TMEM53, RNF138, FKBP6, ULK3, SCG2, MAFK, CPNE1, COL6A2, GTF2I, CLCC1, TRIR, RPL21, KLHL10, NUP155, SPTSSA, LOC102723899, RPL8, TMEM171, MAGEE2, CFD,
ZMYM3, SNU13, ACSS1, OPTC, EIF4A3, NLRP5, LRRC58, MARCO, RPL35, ADGRV1, SDF4, CUL7, PDLIM7, TRIM28, FXYD1, PCBD1, ANAPC4, C2orf68, AKAP3, CCT4, TEX28, ADCYAP1, ARL10, RIPK3, SMTNL2,
TAP1, GRIK1, SLC35A1, GABRQ, WIF1, SLC2A4, NIT2, NXPH1, JAG2, LILRA5, PLAGL1, ZCCHC12, TP53BP1, ABCC9, ARMC8, TAAR5, DRC1, EPCIP, TMEM160, PGM1, SEZ6L, CENPF, MORN4, MAP3K8, KERA,
ALPK3, GJD4, RANGAP1, SLIT2, CXCL17, TMED3, KTI12, USP30, MEIOC, CALR3, MORN1, FLT1, RASSF6, CNFN, FBXW2, EP300, ZNF267, DRAM1, KCNV2, CARTPT, RNF24, ACCS, PANX3, RPS6KB2, CHRNA2,
SSR1, RYR3, SECTM1, AIMP2, ACER1, NYNRIN, CNN1, LZTFL1, RFX7, REG3G, MOSMO, NAA80, FBP1, DCAF13, BUB3, DNAJC16, HSP90B1, SLC39A9, EXOC3L2, CACUL1, MPZL2, AURKAIP1, ZNF580, CCL2, C9orf40,
POLD2, RAX, TNRC6A, PTPRO, ANKS6, RNF151, KDM4B, HAND1, DAPL1, HDGFL3, CRTC3, IGFBPL1, C11orf91, RNF139, LRRC45, IGF2R, DYRK1A, IPO4, CD36, FSCN2, PIK3IP1, MMAA, CCN4, METTL2A, KANSL3,
TYR, MED27, CBLC, RSPH3, HACD1, COL25A1, NUP98, KRT17, GPC4, CYP26A1, TTC4, PLD3, ATP6V1C1, C10orf62, THUMPD1, NOTO, SLC26A8, FAM114A2, SFXN2, RAD51AP1, ADAMTS2, CIRBP, PJA1, SLC5A2, DPM3,
GPR156, SSBP4, CLU, ITLN1, MTRF1L, MOB3A, BTG3, ZNRD2, BARHL2, ARHGAP36, CDK5R2, MOB3B, GTF3C2, PLAC1, HSPA1L, EPS8L1, DNMBP, POPDC1, EBPL, CRYZ, RPS16, TFCP2, CORO1C, IDO2, DRG1,
FTSJ3, ALCAM, DCDC1, SLC35H1, PCDHGA12, ZNF410, GABRG1, TDRD7, NTRK2, USE1, GLO1, KLHL34, GSTM4, EPB41L4B, TATDN2, S100PBP, MRPL24, HMGB4, FRAT1, ZNF362, GPRASP3, TP53RK, CDK20, MEOX2, AGBL2,
YTHDF2, WBP1, MIOX, POMC, DNAJC17, SNCAIP, GAS2L1, STAT5B, MKRN1, AADAT, ERP29, UNC5D, VMA22, RPS6KA6, MTARC1, CCDC6, CPSF4, RPS27L, CROCC, ERAP1, FAF2, DNASE2, PRMT6, PRPH2, MGAT1,
SESN3, CISD2, RTL4, SLC5A12, SLC9A6, ERMAP, GUCY2C, FOXJ2, SLC25A34, ADGRE5, SLC15A2, XIRP1, ZBTB12, PARP12, EPHB4, HDGF, RERE, HSD17B13, TMC6, SLPI, IFT52, MYL6B, CHRDL1, CBX5, ZMYND10,
CHAF1A, TMEM89, TIFAB, EGFLAM, GABRG2, BMP15, FNDC7, SGSM2, AADAC, ZFAND3, RAB34, CFAP68, ERMARD, DAXX, LIN9, SDC4, DDX5, GSTA3, P3H1, GPRC6A, PCSK1, SOX12, PNMA2, ZC2HC1B, SLA2,
LGALS12, RBM11, ILDR1, ISM1, TNXB, FHL1, WASHC1, ACP2, PLSCR1, PSMB4, SOCS4, TYK2, SYTL4, TEAD2, EDEM1, CDK18, TSPAN3, RWDD2A, PSD, DCP1B, LRRC10, RNPS1, ANKRD34A, AMFR, NPY2R,
IL24, CPA4, KIAA0753, ETAA1, PER2, PRG3, SLC49A4, FAM178B, CALB1, TMEM106C, CDC73, CRYBG2, GDPGP1, FAM193A, HTR3B, PTGER4, MCTP1, MRPS23, E2F2, CFAP410, ISL1, ANKRD10, BCL3, NR4A2, RPS6,
FRG1, REXO2, SLC35E4, ALDH2, SRP14, ZNF551, AMY2B, BRD1, SGPP1, GRXCR2, NALF1, DNAJC24, ARG1, AFM, CBY3, NOP16, SBNO1, VIL1, ARHGEF17, EIF3M, DCBLD1, ALKBH3, PCDHGC3, TNFRSF11B, MOGAT2,
SMTN, DMWD, RHBDF1, CCNB1, ISYNA1, MTX1, RAB27A, KATNBL1, TCEAL6, DENND10, CSMD3, THAP1, PILRA, EXOSC10, PTAFR, P4HTM, LTC4S, PER3, LYPD3, HES7, N4BP2L2, PUM3, GPR171, RFC4, ESRP2,
ABHD14B, ZFP82, XPC, SPAG11B, DHFR, CEBPG, SMAD2, GATA2, DDX55, EMC6, MTHFD2L, PGR, STMND1, RNF170, EVX1, CELF4, BLK, EVL, ZFYVE27, FAM227A, CHAD, HOXB6, AGPAT5, ARF6, SEMA4A,
ZCWPW1, ATP6V0A4, MRGPRG, ZCCHC9, CD96, TAF9B, RRAS2, ATG16L2, BYSL, P3H4, OSGEP, GRB10, GLOD5, RNASE1, DCAF17, IL4R, ZSWIM5, ADIPOQ, UTF1, MANSC1, MAOB, MYBPC2, CDC25C, TXNDC11, HSD3B7,
EARS2, GTF2A1L, OR6S1, ARHGAP24, ALDH9A1, METAP1D, GSDMA, FANK1, CD3E, UFL1, FASTKD4, FEZF1, IL20RB, MAPKBP1, TOB1, NPDC1, NGFR, IKBKB, BIRC5, SETD5, SLC17A2, RUFY2, ITIH3, WDR55, ARL6,
RPS10, NTF4, NUDT1, CEACAM20, RAB24, PPCDC, PLPP5, CCT7, GRIP1, PHTF2, KIF24, SELL, IFT81, MTERF3, PRR5, ABCA13, DLX3, PELO, ZC3HC1, PCNX4, RIOK1, EMC3, PPM1N, NUDCD2, KIF15,
PMPCA, AATF, CFDP1, UTP14C, TOR1A, MPZL3, HEMGN, SLC38A10, ZEB1, PARVG, FAM199X, RPP40, OAZ1, ASB5, RPL6, GRTP1, C20orf141, CREM, CALCR, RPL4, KCNH8, TM9SF1, FAM217A, PLXNC1, PARD3B,
STRA8, AGBL5, CISH, ASPM, SIGIRR, MTMR10, ADH7, IFT27, PCDHGB5, ALPG, SLC5A11, MYOZ1, CANT1, SIX1, GRB7, EIF4E3, MPO, NIPSNAP3A, MORN3, PACRGL, CDCA2, MARCKSL1, UBE2Q2, SMC5, HMGN1,
RALGAPB, TMEM161B, CUTC, TAC3, TOR1B, CNPY4, FGG, MED31, RPS2, IQUB, SSR4, NPFF, SST, PIK3CG, GARNL3, MAPK1IP1L, CYBB, MYL12B, FAM53A, CCDC106, GNG4, LYZL1, LRRC40, COP1, DDX6,
MRPL32, HOXA10, GZMK, NUP210, LRRC43, TCEA3, VPS11, BLOC1S1, TMEM168, MEN1, CFAP300, CPSF3, TRABD, KAT8, MAP2K1, FGF4, CREB3L3, EIF4A2, TRAFD1, LOC102723903, RHBDD2, NHLH1, ENO4, GOLGB1, F3,
ERH, MEX3D, NAGA, ARPC1B, GGCX, MIER2, NSD2, TTLL9, PDIK1L, GDPD2, TMC4, LOX, MARS1, SLC17A9, C1orf35, GC, CFAP77, HSF5, NRARP, SETDB2, GRAP2, UBE3A, PHF13, FOXB1, CCNE2,
DPH6, USB1, DNTT, PSMB10, ANKS4B, MAPK3, NLE1, VCPKMT, SRSF2, KEAP1, DERL2, HPX, CCDC77, CASP3, EPPIN, TLE2, ILK, FLII, CMC2, SARDH, NKTR, CCNB2, RSU1, SET, RIN2,
HUWE1, TMEM176B, IP6K2, FBXW5, GLMP, B3GNT7, TSPAN12, FOXM1, MROH7, GPR101, GTSE1, ITFG1, CHORDC1, CCNC, RBM12B, MKI67, FZD8, IL13RA1, APPBP2, ECE2, CMBL, GLRA3, MTM1, PKP3, FSHR,
NR5A1, DEFB116, TAC1, TFAP2D, RPP21, CUZD1, GSX1, FASTKD5, SSR3, MATN4, HDAC11, PAM, CD63, CLEC11A, JUND, SCAMP3, NENF, ESR1, RSPH4A, ASB1, CSNK1E, ZNF43, ATG10, ABCC12, BAIAP2L1,
NUPR1, WDR1, RIMOC1, PRKD3, RCC1, DNASE1L3, RIPPLY3, GJB2, GPX6, LMAN2L, MAPK12, DUOXA1, PTPRA, UBQLN1, UVSSA, VAV1, FXYD6, USP21, CTNS, LDB1, WNT5A, GTF2H1, DEDD, RPS21, RPS11,
TSLIG3B, IFNAR1, CCNK, MTMR9, CAAP1, EBI3, KCNE4, RAB11FIP3, ME2, FBXO17, NUDT16, FNDC3B, SRCAP, MAPK8IP3, SAV1, MOGAT1, OPRL1, TNFAIP6, STMN4, TMEM38B, IL4, G6PC3, DTX2, ART5, RPS24,
KCNA5, C12orf56, SPCS2, CAMSAP1, CCL24, TUBG2, ZFR, FECH, CLEC12A, TBC1D10A, MATK, DMTN, ELOF1, CD81, SLC18A2, METTL18, EPB41L2, IFIT1B, VKORC1, UPK1B, RBM4, ZSCAN10, SPEN, UBE2K, PDK4,
LRRC42, HYAL1, TRMT2A, IFNLR1, WDR35, CLDN22, RPN1, ARMC10, SLC6A11, FBLN1, TMEM9, TTLL12, HYAL3, ANXA13, CYP21A2, CFAP418, CDHR2, BANK1, IRF8, LMBR1L, CTXN2, ERO1A, CCDC71L, RHBDD1, KPRP,
BORCS7, TSR3, HCK, PARD6B, BAIAP3, LIG1, CREBZF, MTMR6, COX7A2L, FOXL1, FANCB, FTH1, DNAJB4, SIRT4, RNF40, POFUT2, MED12L, GNG2, CMKLR2, GPR22, BTBD7, SLC39A7, CST5, TSTD1, EFCAB7,
CASS4, CHMP2A, RTL8B, ASF1B, PLXDC2, PIGL, ACMSD, SMG5, RPL3L, STMN3, USP36, PPP1R16A, KDM2A, S100G, PXK, TRH, TSLIG3A, CCDC117, MUC13, RPS26, HYPK, ARHGAP27, HSP90AB1, DNAJC11, FBXO8,
DYRK1B, UBE2D3, USP22, PDGFRB, CRP, BTN1A1, PRKX, BRD8, ZMIZ1, LY6D, HERC1, NKG7, TOLLIP, FOSL2, C5orf46, MTIF2, ZG16, C19orf53, PM20D1, RBMX2, IL18BP, RASGRP3, GOLPH3L, TAS2R16, ENKUR,
ESYT3, TCTN2, BAZ2B, GET1, PELI1, SSH2

Low expression (474):
PIGB MYO6 SCRN3 MPHOSPH9 CTNNA2 PATJ TAS1R3 KLHDC1 CHD9 PEX10 ADCK2 ANKRD33B PPIG MGAT5B ITGBL1 STARD3 TPPP2 ZNF688 SPRY3 TMEM170A SLC25A53 AIFM1 STMN2 RMC1 STAR
PDZD7 TRPA1 SCFD1 CCDC87 ERRFI1 KLRG1 FBRSL1 UFM1 TBC1D30 KLF13 ZFP90 KLRD1 AOC2 GADD45GIP1 PEDS1 IL13 TTLL11 CIT UGGT1 MYRIP ERO1B SLC6A2 FAR2 ZNF780A TMEM256
ELOVL2 MECR TTC33 ITSN2 PATE2 GNAT3 MICALL1 MIDEAS DPY19L1 PGP GOLGA1 ING1 TRIM65 RBM26 GLRX HS1BP3 CYTH3 CCL13 ARL14EP ANGPTL6 COG4 PRSS35 NRIP3 POLE4 AHCYL1
JPH1 ZFP36L2 TMEM26 BOLA1 OTOS PGBD5 HAAO NAA30 OXR1 EHBP1 FAM185A GUCY1A2 NDUFB6 TNF HCFC1R1 NCOA1 FABP2 PSPC1 HERC3 YBX2 PIP4K2C GPHB5 TCHHL1 POLRMT IGFBP2
FAM131B RNF181 TBC1D5 AARS1 CXXC5 PRRT3 TREML2 TRIM37 RETREG3 MAP7 RASA3 TAX1BP3 PDE6C ACTG2 ADCY4 STAT2 MRPL3 KCNC3 RALGAPA1 GLRX3 HEG1 INSYN1 NOCT NUP85 TIMM44
SYNDIG1L NEK1 PPM1H ZSWIM7 SPARCL1 CFAP45 HAS3 C8B SLC9D1 PPIB AKT3 RASGRP4 UBE2U CBLB NEK9 MUC5B SPA17 INSIG2 ABCF2 SKP2 MED12 FBXW7 PAK1 ST3GAL6 CLDN17
RTP1 TMEM225 NACC2 BRAF CCT3 USP31 RASSF3 RIMKLA GEMIN8 HEPACAM2 DDIT4 ANKMY1 SPATA6 TRAPPC3 SCTR HS6ST1 IGF1R NPAT MRS2 SPATA25 FRS2 NEUROD4 NLRP4 ATP2B2 HMX2
ACBD3 HEY2 OSER1 NOD2 HSPBAP1 CNTRL HPGDS MECOM KCNJ12 TMEM151A UGT1A6 GPATCH1 PDS5A MRPL58 SCN8A STAM TMEM151B PSTPIP1 RELCH CDKN2AIP TMTC2 VIRMA OGDHL ASPRV1 MMP23B
CWC22 LETM1 LTB ABCD2 GNAL CHRNG ACAD11 WDR7 EMP2 PTPN4 GSTK1 TPRKB UROS ASXL1 THEM4 FLVCR2 PSMB3 PRSS46P GCDH QRSL1 MPHOSPH10 WDR38 TIGAR YKT6 TSPAN5
FPGT NAP1L4 TMEM98 ZMAT4 UGT1A1 PIN1 EPN3 TAOK1 LRRC10B GNA12 BCKDHB MINDY3 ATP2B1 TTC39B SLC10A3 SUPV3L1 CD28 PCCB RAD51C ERCC4 SRPK2 LRP8 COQ3 ACTA2 OCA2
PLAG1 PKIB SPIRE1 CCT5 IFI16 PRSS56 HOXD3 MAP1LC3A CCNE1 HNRNPL IFT70B NPLOC4 ADAMTS4 PC RNF122 IER5L RASGEF1B EPHA10 METTL1 NPM3 RBP2 KDM7A STK10 HPS3 LARS1
SLC6A17 RP2 POLR1E TTLL4 KIAA1549L CFAP57 BCO1 PSMC3 ZNF641 NCAPD2 TRIOBP CCNT1 APOL2 DLGAP3 FDXACB1 HAGH NUP188 FGFR2 RYR1 GEMIN7 MMP24 PCNX2 ANAPC11 PPDPF SLC25A40
PMEPA1 DDX28 KDM5C TOGARAM1 LATS2 RNF146 C15orf61 ABHD6 LOC102723545 SUPT4H1 NAIF1 GDF10 ZNF668 CDK11A ATP5MK GID4 RAPGEF1 CPAP MAPKAPK2 TIMM10 RMI1 ILRUN ANKH NEK6 ANKEF1
COXFA4 UNC50 EVPL KAT6A PLEKHM2 SLC45A1 NUDT19 ZNF804A BLM NEO1 ARHGAP42 LIN52 UGCG RNASE6 SFXN4 KLHL6 UBE2G1 JAK1 KIFBP STEAP2 CACNG7 MROH1 RNF220 LAMC3 ADAM23
PPM1B GSPT1 RBM15B NPHP4 ZSWIM4 CIMAP1A SIAH2 CDC27 INPP5J CNIH4 MRPL54 GORASP2 PPP1R1B CYCS CLDN18 CHRNA5 MEIS2 OSTF1 PSMD6 TMEM216 TMEM231 SRM ANXA6 EXTL2 EXOC2
RTN4R GDAP2 NGRN MAP3K9 FAM171A2 KCTD6 SDF2L1 LHPP GXYLT2 MPHOSPH8 MRE11 CNTNAP1 UVRAG PDCD1LG2 MAGI3 UBN1 MSRB1 CFAP107 AFAP1 NEU1 TRAPPC1 POLR3A FCER1A TBL1XR1 UBE4B
SEC14L1 EHD3 TRIM36 PEX16 PROS1 RTN4 KRT12 KCNA1 NSL1 NKIRAS1 BUD13 LDAH PABPC1L PRX DNM1L CDK8 TC2N SCN1A TMEM25 CRAMP1 PRMT3 PDHB OCEL1 ACBD5 ADSS2
LRRC59 YRDC UQCR11 MRPS18A TTC9 C14orf93 IFFO1 EGLN1 RAB3A ACTR6 TMED5 SPSB3 HKDC1 MPV17 TRIM35 PSMC1 KIAA1217 SNAP25 DNAJB8 NFIA PRSS27 SRGAP2 KCNK6 ZNHIT1 TNFRSF13B
SLC17A7 EPHA2 MAP1LC3B COL11A2 PPP1R37 RHOT1 ABLIM1 LYSMD1 CEP76 RINT1 NOX3 FBXO46 AGTPBP1 RAD23A NCKIPSD MTMR7 C16orf46 NPTX1 FURIN MPV17L PRKCB ZSWIM2 PWWP2A MPLKIP
